GO term: mitotic cell cycle phase transition
Species: Drosophila melanogaster
Database: Gene Ontology annotations
Description: The cell cycle process by which a cell commits to entering the next mitotic cell cycle phase.
Identifier: GO:0044772
Parent terms: is a cell cycle phase transition; is a mitotic cell cycle process
Child terms with annotated genes: G1/S transition of mitotic cell cycle (17); G2/M transition of mitotic cell cycle (13); metaphase/anaphase transition of mitotic cell cycle (8); exit from mitosis (2)
Aspect: biological process
Evidence codes: IBA biological aspect of ancestor; IEA electronic annotation

Genes annotated directly (4):
- CycB3 (Cyclin B3): involved in, IEA
- CycB (Cyclin B): involved in, IEA
- Cks85A (Cyclin-dependent kinase subunit 85A): involved in, IBA
- Cks30A (Cyclin-dependent kinase subunit 30A): involved in, IBA

Further genes annotated to more specific terms (35):
- cana (CENP-ana)
- Cdc27 (Cell division cycle 27)
- Cdc2rk (Cdc2-related kinase)
- Cdk1 (Cyclin-dependent kinase 1)
- Cdk2 (Cyclin-dependent kinase 2)
- Cdk4 (Cyclin-dependent kinase 4)
- Cdk8 (Cyclin-dependent kinase 8)
- CG5921 (uncharacterized protein)
- CG8188 (uncharacterized protein)
- cv-c (crossveinless c)
- CycA (Cyclin A)
- CycD (Cyclin D)
- CycE (Cyclin E)
- CycG (Cyclin G)
- CycJ (Cyclin J)
- E2f1 (E2F transcription factor 1)
- E2f2 (E2F transcription factor 2)
- JMJD5 (Jumonji domain containing 5)
- kay (kayak)
- mr (morula)
- Myt1 (Myt1)
- Nek2 (Nek2)
- PpV (Protein phosphatase V)
- Rca1 (Regulator of cyclin A1)
- Rheb (Ras homolog enriched in brain)
- sff (sugar-free frosting)
- shtd (shattered)
- Skp2 (S-phase kinase-associated protein 2)
- Slik (Sterile20-like kinase)
- stg (string)
- sub (subito)
- twe (twine)
- tws (twins)
- vih (vihar)
- wts (warts)
